PTGES3 (Homo sapiens): relations recorded in MSigDB transcription factor motif sets

PTGES3 has its expression controlled by AHR; ATF2; ATF4; CREB1; E2F1; E4F1; HIF1A; HSF2; JUN; MAFG; MTF1; MYC; NFE2L1; NRF1; PAX4; SP1; TFAP2A; TFAP2C; ZEB1.